# ROS1 (ROS proto-oncogene 1, receptor tyrosine kinase)

Organism: Homo sapiens
Source: KEA3, GTEx.coexp library
Content: genes co-expressed with the kinase across GTEx samples

Co-expressed genes (300):
ANOS1 LINC01108 BFAR SPRING1 UXS1 DNAH5 TMEM204 GALNT5 LIMD1 LAMC2 TCF21 TMEM41B TMEM44 CTSL TNFSF13 FLRT3 C8orf34-AS1 RPL13AP17 PHEX ARHGAP31 FCN3 SFTPA1 WARS1 AGER HYAL2
HECW2 HTRA4 SLC34A2 F11R WWC2 ACP5 RPN1 PTK7 PTPN1 PAPSS2 TRAM1 SHROOM4 CTSD TRPV2 MSLN CTSC SLC39A8 SNX30 FPR3 IL1R1 OR7E47P HLA-DRB1 MTRR CYP2B7P TMEM100
SLC22A31 MYO16-AS1 SAR1A SDC4 HTR3C PLAAT4 ZDHHC16 AGTR2 LINC03040 NEDD9 CAPG CDC25B GATA2 WNT2 HLA-DPA1 IL15RA RNF145 F2RL3 TOP1 HEG1 DCBLD1 ANXA5 DESI2 UNC13B HHIP
CD68 OTULINL SMAD6 PIGA AQP1 GLB1 SCGB3A2 HLA-DPB1 CD93 COLEC12 SLC16A5 KCNS3 CEMIP2 CAVIN2 COL6A5 CXCL3 ECEL1P2 LDLR GGTLC1 C1orf116 SFTPD HLA-DMA HLA-DRA AGR3 RP1
TBX4 LAMA3 ATP13A4 GANC KIF26B-AS1 MLPH SLCO2A1 ITGB6 LBH DPYD CD163 NDNF PTPRB FMN1 CACNA1D AXIN2 HLA-DRB6 KCNA10 A2M SCGB1A1 EPAS1 CXCL16 LRRK2 SFTA1P LINC00922
RAMP3 ADAM17 ATP11A MBIP APLP2 HEXB LMO7 SLCO4C1 PALM2AKAP2 PRKCE ACOXL TMEM125 ALPG ALOX15B LINC02016 TFRC IRX2 TBX2 ADAMTS8 CD63 MUC1 MYO1B NPC2 ICAM1 MSR1
CAPN2 TAMALIN RS1 CCDC102B C10orf95 STX3 BMPR2 IL33R RHOXF1-AS1 GPRC5A ALPP PAG1 RGCC LAMP3 CYP4B1 SFTPC ESYT3 ABCA3 C10orf67 WNT3A NCKAP5 STARD8 SLC6A4 LINC01526 PARP14
SLC11A2 DOCK4 HLA-DRB5 RSPO4 DUOXA1 MAGI3 TMEM243 SFTPA2 NAPSA RHOBTB2 LRRN4 FOLR1 ITGA3 RPS6KA2 VSIG4 LINC01290 RAB11FIP1 MACROD2 CACNA2D2 SPRY4 SFTA3 RBMS2 BMP2 ADAM9 IFNGR1
LINC01932 VIPR1 RTKN2 GPRIN2 NKD2 CHIAP2 ANKRD29 ARHGAP18 TANC2 GRAMD2A MSN OLR1 TEK MED4-AS1 WWC3 CD55 FMO2 SNX25 DRAM1 DUOX1 PLXND1 ALDH3B1 SFTA2 SLIT2 TFEC
CD47 CEACAM6 TFPI SGMS2 SUSD2 SMURF2 ADGRL2 CTSZ TMEM63B CASS4 ALCAM SPSB2 CSF2 IRX2-DT SDR16C5 FHDC1 BRI3 MARCO SLC25A24 DLC1 CRTAC1 SLC39A1 EMP2 INMT PARD6B
LAMB1 LTA4H BMPER MROH9 ZNF385B SLAMF8 GPR39 AKAP13 LINC01169 C2 SYT15 SFTPB TMEM87A MACF1 DCSTAMP HHIP-AS1 LTK SPTSSA VEGFD ARHGEF2 LAMP1 QSOX1 COL6A6 GSAP SLC27A3
SH2D3C CD59 IL7R CTSH LHFPL3-AS2 KRT7 TBC1D2 LINC02345 TMSB10 GALNT18 LINC02898 MIR4635 ADGRF5 TSPAN13 LPCAT1 GPC3 ACVRL1 CALCRL FGFR4 LINC01836 IGSF10 MS4A15 GRN ELAPOR2 VEPH1
